diaphragmatic eventration
Rattus norvegicus, Rat Genome Database disease ontology annotations

A congenital abnormality characterized by the elevation of the DIAPHRAGM dome. It is the result of a thinned diaphragmatic muscle and injured PHRENIC NERVE, allowing the intra-abdominal viscera to push the diaphragm upward against the LUNG.

Identifier: DOID:10480
Synonyms: Diaphragm Eventration; Eventration of Diaphragm
Parent terms: is a diaphragm disease; is a Digestive System Abnormalities
Evidence codes: ISO sequence orthology

Genes annotated directly (6):
- Slc2a10 (solute carrier family 2 member 10): ISO from ClinVar PMID:17935213
- Kcna1 (potassium voltage-gated channel subfamily A member 1): ISO from ClinVar PMID:23349320
- Gnb2 (G protein subunit beta 2): ISO from ClinVar PMID:25741868
- Rarb (retinoic acid receptor, beta): ISO from ClinVar PMID:25741868
- Pik3ca (phosphatidylinositol-4,5-bisphosphate 3-kinase, catalytic subunit alpha): ISO from ClinVar PMID:23946963
- Gli3 (GLI family zinc finger 3): ISO from ClinVar
